hsa-miR-1913
Homo sapiens, ENCORI (starBase), predicted sites supported by Argonaute CLIP-seq

Targets (934):
TEX261, WDFY3, RND3, IQSEC2, RELCH, RNF121, SAMD4B, DDAH1, MAP4, KMT5A, SIN3B, ATOSB, CDKN1C, NEK6, ALDH3A2, ATP2A2, UCK1, LEPROT, CNOT9, NAT16, STX5, ARHGEF17, CREB1, PPP5C, HIPK1,
IGF2BP1, AREL1, NAGPA, KLF11, HIPK2, MMAB, MAVS, NLE1, ZBTB47, TMBIM1, ADGRA2, PLA2G4F, CAMKV, ATXN7L3B, EPRS1, SH3RF3, OBSCN, NISCH, SEC16A, CHD9, SUDS3, DCLK1, KRIT1, VCL, QSOX2,
FOXP4, SH3BP2, SMARCD1, SMAD4, GPC1, PTPRS, EFNA1, PHAF1, ZC3H7B, TRUB2, RNF43, PI4KA, SZRD1, ARPP19, CSNK1A1, SETD4, PHF21A, SSNA1, CTIF, NSMF, SLC19A1, TMEM164, USP36, MCC, MAP3K20,
GOLGA3, CNIH2, NFIB, MAN2B1, TUBB4B, GXYLT1, ZNF37A, BAHD1, CHD4, ATXN2L, ZNF106, KIF5C, BCL2L2, NBR1, MYO5A, ZBTB40, NR2C2AP, MCL1, MZT2A, NDFIP1, GPSM1, N4BP1, GIT2, AL139011.2, GBGT1,
CITED2, ATOX1, POGK, POGZ, PKDCC, MATCAP2, AC010422.3, PCBP4, SF3A1, ATF5, PIAS4, SELENOI, RAB11FIP2, DPYSL2, ACBD3, NOCT, NT5C2, SRRM2, HS3ST3B1, PSMG4, SLC25A44, USP31, PLPP3, PKIA, ST3GAL1,
NXF1, ZNF827, MAX, EIF4EBP2, CBX2, TOB2, TMEM183A, MED22, EMILIN3, HPCA, ATP11B, RC3H2, BIRC5, MRPS11, CYC1, COG8, GLG1, OGA, SIRPA, SDF2, TNS1, ESR1, ZNF518B, PYGO2, KIF3B,
CYTH1, BRK1, PEX10, RPL13A, GHDC, CYTH3, ZBTB8B, LAGE3, PNMA5, PRR12, RETREG2, SREBF2, ELK4, CYTH2, RNF149, CAMKK2, RIMS2, NEMP1, FLNB, TNFRSF10D, PHLDA3, ZNF185, TWF2, FAM219A, ZFP36,
LARP1, ABCA1, IPO7, ANKFY1, UBE2Z, ANKRD11, SLC23A2, CCAR2, HCFC1, MRPL9, SEZ6, PEG10, LASP1, RAC3, DBNDD2, TTLL12, DAZAP1, DHX33, RAB3GAP1, VSTM2A, RPS6KA3, EARS2, RDX, MIGA2, MXD3,
NIPSNAP1, TMEM132A, CERK, SLC4A7, AC021087.5, SCD, UBFD1, MTERF4, KDM6B, SEPTIN11, BBC3, TNFRSF10B, PRLR, ORAI3, FLYWCH1, AMDHD2, GPCPD1, SLC12A7, DLC1, ANKRD17, LNPEP, PDGFB, PIP5K1C, TOMM20, PHC2,
SCAMP5, SH3PXD2A, EPM2AIP1, DDX11, RAB7A, TNPO2, FOXN3, ZNF275, TMEM254, RICTOR, OSBP2, DCAF8, ADARB1, FEM1C, DPY19L1, HNRNPUL2, CHD8, EPB41, FAM47E-STBD1, BTBD7, COPE, CDK14, WDR26, ETV5, NCDN,
APBB1, CPS1, CACUL1, INO80, ZBTB4, GRK2, PLXND1, FMR1, ZSCAN30, ZBTB7B, GFER, RBSN, CD276, NLGN2, CALR, KAT6A, BRD4, OGFOD3, FOXK2, KDM2A, NELFB, NELFA, LIN28B, PSMF1, XPO6,
NUFIP2, TBC1D2B, MMP24, BAZ2A, MLEC, CAB39, WDR48, PRPF38B, CRAMP1, GFOD1, SEMA6A, ZBTB34, SYDE1, SPR, SRSF4, IP6K1, TSEN54, GRIA4, INO80E, EHD3, RAB11FIP4, IPO8, CES2, CAVIN1, ATP7B,
ICMT, EDC4, MMP14, BTBD9, ZCCHC14, FKRP, FANCC, AEN, STAG2, RYK, ADAR, PTPA, CACFD1, ERGIC1, SPTBN2, ADIPOR2, IRGQ, KMT2D, GCC1, CCT3, RPL7L1, CTDSP1, KDELR1, PPP1R37, ZNF605,
USP37, HMGCS1, TMEM185B, REEP5, CENPO, SORT1, UBALD2, MXD1, SLC25A22, TMEM63A, TTYH3, FOXO1, MBNL3, CRCP, HTRA2, RAB11FIP3, CENPX, SYVN1, TJP1, RNASEH1, PANK3, DEF8, FGFR1, GMEB2, FADS1,
RAB3B, COL5A1, LZTS2, KCTD15, ZBTB7A, CDS2, MAFB, OTUB1, PLEKHH1, G3BP2, E2F4, CD93, CALM3, PEG3, SCD5, ARID3A, PTPRU, CCDC137, OLFM1, ZFHX2, NKIRAS2, BRD3, ICOSLG, TMX2, HIP1,
GIT1, USP12, EI24, LRFN1, CSNK1D, GGA2, SV2A, GYS1, ASS1, URGCP, POLR1A, TK2, PCMTD2, TRIM25, ZNHIT6, IL6R, ZFTRAF1, KHNYN, KIAA0040, ARIH2, CDH5, AC025165.3, MED29, CHD2, HDGF,
UHMK1, NIN, LIN7A, NADK, PLPPR2, ARFGEF3, BRWD1, SLC39A1, PVR, FLNA, TBX3, LIF, SEC24C, USP33, CTDP1, ADGRL1, GRIA1, VKORC1L1, SPRY4, STEEP1, CCDC120, RNF168, PRKAR1A, SGPL1, ARID3B,
TMED10, POU6F1, ADGRF5, ANGEL1, RPL37, ADCY5, CBL, IER5, DEPDC5, RIMS4, ZNF302, BRCA1, SRF, SIK1, WASF2, CADM4, COL18A1, NHSL3, TMEM184B, KREMEN1, BACE1, PPARGC1B, TMEM250, IBA57, AFDN,
HERC4, COL12A1, TAB1, GIGYF1, NFKBIB, TOMM40, LHPP, ATP6V1E1, AK2, IFRD2, ACVRL1, RPS6KB2, RNF4, SLC36A1, SLC5A3, UXS1, GOT2, INF2, FIBCD1, DRG2, SYS1-DBNDD2, MTURN, LMBR1, LIMD2, DCAF15,
PDCD6, MSRB3, SURF6, CACNG7, PCDH1, CLSTN1, PARM1, TNRC6A, SOX4, MPZL1, NAA60, FBXO46, FAM193B, MBD3, MAZ, STRN3, LONRF2, SPATA2, MYBL2, HNRNPUL2-BSCL2, IL18BP, NEK7, DYNC1LI2, FOXP1, TMEM178B,
RIMS3, PTPN23, DIDO1, SPATA2L, CIC, KCNC1, RBM3, ARF3, ADRA2A, IL24, PRKAA2, KPNA6, GATA2, MECP2, FOXF2, RNF26, GPR176, EIF4G1, CCND1, AGO1, ANKRD52, B3GALT6, L1CAM, WDR82, NOL4L,
LAS1L, DKK3, SEMA4A, DHCR24, MLLT6, NAPA, WDTC1, FAM53B, RALGAPA2, GTF3C4, EGR1, PCDH7, PBX1, ALPK3, ABCC5, IFFO2, POU2F2, GLCE, MAP2K3, MYH10, SLC17A7, SLC48A1, SGSH, IGDCC3, MLXIP,
QSOX1, OXSR1, ZNF484, GALNT10, LRATD2, NEK9, NOP56, NPDC1, UBN2, RAB5C, HECA, SCN1B, MYO1E, DCTN3, TRAPPC2L, CBX6, MTHFR, COPZ1, TMEM167A, TIMP2, GUCD1, SNRNP70, IGF2, CHST3, PXN,
LRRFIP2, PLBD2, PTTG1IP, FZR1, FN1, LRRC4, SMIM12, MXRA7, MN1, TMEM140, DPYSL5, ADCY9, GNAI3, ATAD3B, PANK2, PHB1, POLA2, ERGIC2, SPDEF, NUCB1, TRAF7, AMD1, SELENON, RASSF3, GRIPAP1,
HSPG2, ST13, PIP4P1, ZNF512B, CUX1, EP300, MYB, ZNF395, TAGLN2, MAP1A, MIDEAS, BAHCC1, PIP4K2B, DHX34, DNAJC18, SYP, YARS1, LUC7L2, ANO1, INO80D, DCTN5, AP000944.5, METTL13, AL358472.7, POU3F2,
ZNF672, NDRG2, PROSER3, FBXL16, SUSD6, PODXL, NCALD, NFIC, CREB3L2, GPRC5A, SAMHD1, PABPN1, EFNA3, SMAD2, TP53INP1, NACC1, HRK, PLAT, G6PC3, SECISBP2L, MARK2, SDC2, MEF2D, ZNF451, PDF,
KCNC4, NUDC, FNBP1, NACC2, MKI67, SNU13, NUP62, SAR1A, EFNA4, ZNRF3, GRM5, PIK3R1, PXK, YIPF4, MAPK1, PRRT2, GATD1, RAPGEF5, KLHL21, DGCR2, CREBZF, TFE3, SETD1A, GNA11, TRIM65,
CRY2, SGMS2, DLST, ATXN7L3, RFFL, SLC22A23, BLCAP, ZFHX3, HOXB3, JPT2, MGAT5, BMAL2, RARG, YAP1, IL17RA, MSL1, SNPH, PPM1F, UBN1, FEN1, LPP, RMDN3, CHMP4B, RAB5B, MNT,
KLHL18, ACTN4, NHLRC2, CIRBP, TAPT1, ADCY1, PPP1R15B, PTPRT, H6PD, PTK7, ALDH1A2, ATXN1, PHF13, DOT1L, TMED4, ASH1L, BCL2L2-PABPN1, GSE1, ANKRD54, SLC29A2, DYNC2I1, TMEM201, SPSB4, EFNA5, MAT2A,
PLEKHB1, MAP4K4, SINHCAF, NAA16, QKI, MRPS16, KCNK5, PFDN5, GPX4, SLFN5, IGF2R, KMT2A, REXO4, BCL2L11, NNAT, TSC22D3, IFT46, EIF4A1, SH2B3, CELF1, DCP2, NECTIN1, CDC42EP2, BRSK2, ANTXR1,
ZNF385A, ARHGAP17, COX20, FOXRED2, RIC1, LGALS8, GID4, ZNF609, ZMIZ2, STK35, EIF4E3, ZNF689, EYA3, KLC2, SS18, NAA50, CDC25B, RHBDD2, ADAM17, AC132217.2, TSFM, ESRP2, SENP3-EIF4A1, DMWD, CRIP2,
PGP, RETSAT, GRB2, SCARA3, CSNK1G1, IFITM10, BEND3, SLITRK5, PLEKHA6, CCDC71L, MAN2A2, NDRG1, HSPA9, KLF6, SKI, TMEM200B, POLR3D, FBRSL1, B3GNT5, HIC2, TMEM181, GNB4, LPIN2, VGLL4, PHF12,
MCM7, SIK2, RNF216, RAB11FIP1, FBXW11, NUDT16, TNFRSF11A, TMBIM6, SMAD3, INPPL1, PPIG, MAPRE2, MAPKAPK2, LRRC20, LDB1, NSD1, FOXRED1, YTHDC1, CAMTA2, COL6A1, LAMC1, CD109, LEPROTL1, LRFN4, HNRNPC,
FMNL3, RBM38, UVRAG, D2HGDH, RNF44, SEC61A1, SLC6A6, AGRN, RAPH1, KAT7, GET3, CSTB, RAP1GAP2, HBP1, CACNA1E, ZNF644, MZT2B, AC068580.4, PATZ1, PPARA, VAMP2, CIT, LUZP1, STBD1, PAQR6,
EMP1, PTPRF, MTCH1, GPATCH11, AGFG2, KMT2C, BEX4, SLCO1A2, GOLGB1, RAD23B, JPH3, RAN, CDV3, CELSR2, EPG5, PCBP2, AGPAT3, AKT2, LRRC8A, RPS6KB1, FURIN, MYO9B, ERC1, SEC31A, KIF13A,
PRDX1, TBCD, AR, TRIP12, GABARAPL1, GHITM, EDARADD, SLC16A2, HCLS1, PDPR, PDPK1, DAG1, RBPJ, DTD2, BSCL2, TBC1D16, TOR1A, MMP15, DSTYK, TANC2, BOD1L1, C2orf42, MEGF8, SDK2, MAPK1IP1L,
POU2F1, MAGI3, RPS5, DYRK1B, BCL9L, RYBP, DNAJC5, GRAMD1B, ORMDL3, MAPK8IP3, ANKH, RANGAP1, KREMEN2, METRN, RPA2, LRRC59, PHF6, G3BP1, PIEZO1, ARL8A, TMEM101, GANAB, TAF8, MINK1, RBM20,
HELZ, HIF1AN, NDEL1, GPR157, MSN, YY1, PSMD8, AL031708.1, PDRG1
